ZNF467 (zinc finger protein 467)
Homo sapiens, ChEA3 tissue library, circulatory

Content: genes co-expressed with the factor in samples of this tissue

Co-expressed genes (300):
GDPD5, PLTP, C1orf226, ADGRL1, BCAM, DYRK1B, GPR146, GDF3, DLL1, GATA3, RNASE1, ACKR4, PIK3C2B, EBF4, AQP5, RAMP2, KCTD12, APLNR, FIGNL2, RTN4RL1, PROCR, SLCO2A1, ADGRA2, HOXA11, ZNF362,
GJA4, TLE3, RPL29P3, NFATC1, MDK, TSPAN18, SEMA6C, EPAS1, ZNF358, MAGEH1, VWCE, LINGO1, ASS1P11, ZNF423, CIC, DAB2IP, MTMR9LP, FAM78A, ELK3, MMP15, PIP5K1C, AC009336.19, ZBED3, RPL13P12, MKNK2,
BGN, SERPINH1P1, FCGRT, NPPC, RP11-475C16.1, NPR1, MLLT1, RP11-183G22.1, TSPAN11, DNAJC4, MYRIP, NR2F2, PACS2, C1QTNF5, SHC2, CROT, CDH24, ZNF219, TRAF7, EMCN, GS1-184P14.2, CADM4, C17orf58, SLC12A9, ADCY4,
CYYR1, NYNRIN, MYCL, WWTR1, LDB1, PBX2, HOXA10-HOXA9, HAPLN3, RFK, MARCKSL1, SELENON, CASKIN2, PDLIM1, NOP53, ADAMTS18, THSD1, TMCC3, JPH4, SCX, MVB12B, SLC35E2B, NOS1AP, RAB6B, GPR162, EPHB4,
FLI1, AGBL5, MFAP2, EEF1A1P22, TSPAN5, SLC45A3, RPS15AP5, FOXC2, DEGS2, CPNE5, RALGAPA2, ZNRF1, TSPAN9, REC8, USP51, SLC30A3, AC107983.4, IL11RA, ULK1, LEPR, EFCC1, LDB2, LRP5, RPL9P7, PCDHB7,
AC016894.1, JPH3, RFX1, GAL3ST3, EEF1A1P33, PLXNB3, RPSAP45, SLC25A6, EIF3F, ALDH1A2, NREP, HOXA6, AQP1, INO80B-WBP1, MLXIP, BRD3, DYNC1I1, ARAP3, LTBP3, PRICKLE1, TLE2, AR, PRCP, SOX13, RP11-159H3.1,
CEP68, TTYH3, RNF44, TRIM5, EEF1A1P29, CPLX1, PHF2, GRAMD1A, MDFI, FAM171A2, RP11-553P9.1, CMIP, NINL, HOXA10, RPSAP55, RBP1, KCND1, MMP24, MXD4, RP11-949J7.8, SALL2, EEF1A1P24, JAG2, GRIK5, NAXE,
HOXA7, TSHZ1, MIMS3P, HOMER3, ZMIZ2, NKAIN2, RPS6KA2, MMP28, CPXM1, ACE, AP000281.1, CLEC3B, PIK3R3, RPL36A-HNRNPH2, PRRG2, MINK1, CMBL, CACFD1, DLG4, RPS3AP43, TMEM79, LRCOL1, GGA3, LDLRAD3, RP11-10D7.5,
RP11-745A24.2, MTA1, CCDC159, TAOK2, CTC-260F20.3, MEX3A, MAP3K11, RPL29P7, TMEM94, THEM6, NXN, WDTC1, ROBO3, MVB12A, EEF1A1P13, EEF2, RPL29P12, PRICKLE4, RPL28, ANO8, CALCRL, PLSCR4, MARK4, RPS28, BFSP1,
TCN2, NRP2, RPL10P1, HS6ST1P1, SHANK3, SULF1, INKA1, VWFP1, KLHL13, ADAMTS7P1, PRR12, VWF, SYNPO, RPL5P18, PDE9A, SHROOM2, FAM43A, HDAC7, TMEM221, WFS1, MANSC1, PLCD3, PCDHGB7, RP11-7D5.2, VGLL4,
TAMALIN, AP2A2, RPS10P28, B3GNT3, WSCD1, PURG, RP11-435I10.4, ST3GAL2, AC111200.7, FOXP4, SLC5A10, HIP1, ITLN1, RPL7P26, PSKH1, HOXD4, RPL10, PLVAP, RPS26P31, RP4-706A16.3, HOXA5, OPRL1, ST8SIA6, BBC3, FRAT1,
RP11-144C15.2, JCAD, NHSL3, RP11-439L8.2, CAVIN2, GATA2, MATCAP1, SLC40A1, RPL17P26, PRKAR1B, RPL5P27, NRG1, CABLES1, RPL15, RPL5P9, ERF, RP11-219G10.1, ZMYM3, SOX4, PIDD1, AHDC1, DMTN, CDCP2, FBXL7, DEAF1
